Organism: Saccharomyces cerevisiae
Source: YeastEnrichr library PPI Hubs BioGRID 2018
Set type: interaction partners of the named gene

Genes (65):
PHO2 ULP2 CCR4 SSL2 NUT2 DHH1 GCN4 FUS3 NFI1 RGR1 RPG1 RPO21 MRPL24 TOA1 RPC82 TIF35 CDC28 RNA15 SRB2 NAP1 SPT15 PCF11 HSP104 IST2 PAP1
NIP1 ACE2 TFG2 TAF1 TAF12 NUT1 SWI5 KAP114 ADR1 GLT1 GAL11 TFB4 SSU72 MOT1 TAF10 RNA14 CSE2 TOA2 HRP1 PRT1 SUB1 FCP1 MET28 GAL4 CDC73
CRM1 RPP1A RPN11 STO1 CLP1 TIF34 SPT5 SRB5 SSB2 SRB6 TIF5 PHO4 RPB5 INO2 GIS2

Gene list: SUA7
